microRNA: hsa-miR-515-5p
Species: Homo sapiens
Database: DIANA-TarBase v9

Targets supported by HITS-CLIP (28):
- ASH1L (ASH1 like histone lysine methyltransferase)
- BUB1 (BUB1 mitotic checkpoint serine/threonine kinase)
- CAMSAP2 (calmodulin regulated spectrin associated protein family member 2)
- CEMIP2 (cell migration inducing hyaluronidase 2)
- DLGAP1 (DLG associated protein 1)
- EMC2 (ER membrane protein complex subunit 2)
- ENSG00000256825
- FBN2 (fibrillin 2)
- FLOT1 (flotillin 1)
- FSTL1 (follistatin like 1)
- HSPH1 (heat shock protein family H (Hsp110) member 1)
- KDM3A (lysine demethylase 3A)
- LSM14A (LSM14A mRNA processing body assembly factor)
- MSH2 (mutS homolog 2)
- NAA50 (N-alpha-acetyltransferase 50, NatE catalytic subunit)
- PAF1 (PAF1 component of Paf1/RNA polymerase II complex)
- PTBP2 (polypyrimidine tract binding protein 2)
- PTPN4 (protein tyrosine phosphatase non-receptor type 4)
- RNF217 (ring finger protein 217)
- SDC2 (syndecan 2)
- SPTLC1 (serine palmitoyltransferase long chain base subunit 1)
- TGS1 (trimethylguanosine synthase 1)
- TMEM107 (transmembrane protein 107)
- TMEM245 (transmembrane protein 245)
- TTC17 (tetratricopeptide repeat domain 17)
- VTA1 (vesicle trafficking 1)
- WSB1 (WD repeat and SOCS box containing 1)
- ZNF268 (zinc finger protein 268)

Targets supported by HITS-CLIP, PAR-CLIP (2):
- TARS1 (threonyl-tRNA synthetase 1)
- G3BP2 (G3BP stress granule assembly factor 2)

Targets supported by PAR-CLIP (151):
AARS1, ABCA7, ACACB, ACAP1, ACTB, ADAR, AKT1, ANKRD50, AP1G1, APP, ARCN1, ARF3, ARID1A, ATXN2L, AUTS2, BAZ2A, BCO2, BHLHE41, CACNA2D2, CADPS, CAPRIN1, CASC3, CBX6, CCDC18, CCN1,
CCT2, CDC45, CDV3, CECR2, CELF1, CKAP5, CLNS1A, CMTR2, COBL, COG5, COL19A1, COL6A2, COPS6, CRMP1, CSE1L, CTNNAL1, CTNND1, DAZAP2, DBNL, DCP2, DDI2, DENND4C, DLD, DNMT3B, DSC2,
EEF2, EGFR, EIF2D, EIF2S3, EIF4G2, EPB41L2, EPHX1, EPHX4, FADS2, FBXO45, FKBP11, FNDC3B, FOXN3, GLTP, GXYLT1, HADH, HMCN1, HNRNPA3, HNRNPK, HSD17B13, HSD17B4, HSP90AB1, ICE1, INO80, IPO9,
ITGB1, KCTD8, KIF13A, KIF1A, KIF9, KNTC1, LIG3, LIN28B, MAP4K2, MSH6, MSI2, MSMO1, MTPN, MYH11, MYH9, NAB2, NEDD4, NEXMIF, NR1D2, NSD3, NUP205, NWD2, PAN3, PANX1, PATZ1,
PDIA6, PDP1, PIWIL4, PLK1, PLXNB2, PNISR, POGZ, PRDX4, PSAP, PTPRS, PUM2, PYGB, RBM23, RPTOR, SACS, SEMA3A, SEMA6A, SERPINE1, SETDB1, SLC25A17, SMARCA4, SMIM13, SRRM2, SRSF1, SRSF2,
SUPT6H, SYNE2, TAF15, TBC1D9, TIMM22, TIMMDC1, TNRC6A, TPT1, TRIM28, TRIM71, TSPAN9, TTN, UBE2Z, UBR4, UGP2, UNC50, YTHDF3, ZBED5, ZBED6, ZBTB7A, ZNF100, ZNF14, ZNF274, ZNF681, ZNF81,
ZNRF2
